Organism: Danio rerio
Source: FishEnrichr library GO Biological Process GeneRIF
Set type: genes linked to the term through PubMed papers that mention both

Genes (20):
- dlc (deltaC)
- dld (deltaD)
- etsrp (ETS1-related protein)
- fgfr4 (fibroblast growth factor receptor 4)
- fli1 (Fli-1 proto-oncogene, ETS transcription factor)
- lef1 (lymphoid enhancer binding factor 1)
- ncor2 (nuclear receptor corepressor 2)
- notch1a (notch receptor 1a)
- notch1b (notch receptor 1b)
- notch3 (notch receptor 3)
- npas4l (neuronal PAS domain protein 4 like)
- nr2f2 (nuclear receptor subfamily 2, group F, member 2)
- prox1a (prospero homeobox 1a)
- smad1 (SMAD family member 1)
- smad5 (SMAD family member 5)
- sox18 (SRY-box transcription factor 18)
- sox7 (SRY-box transcription factor 7)
- tmem88a (transmembrane protein 88 a)
- vegfaa (vascular endothelial growth factor Aa)
- wnt9a (wingless-type MMTV integration site family, member 9A)

Gene set: endothelial cell fate specification (GO:0060847)
